microRNA set: regulation of muscle cell differentiation
Species: Homo sapiens
Database: miEAA, miRPathDB GO Biological process mature

microRNAs (35):
- hsa-miR-744-5p
- hsa-miR-22-3p
- hsa-miR-182-5p
- hsa-miR-34a-3p
- hsa-miR-144-3p
- hsa-miR-574-3p
- hsa-miR-19b-3p
- hsa-miR-29b-3p
- hsa-miR-29a-3p
- hsa-miR-668-3p
- hsa-miR-101-3p
- hsa-miR-204-5p
- hsa-miR-200c-3p
- hsa-miR-140-5p
- hsa-miR-200b-3p
- hsa-miR-206
- hsa-miR-214-3p
- hsa-miR-125a-5p
- hsa-miR-126-3p
- hsa-miR-96-5p
- hsa-miR-124-3p
- hsa-miR-199a-5p
- hsa-miR-19a-3p
- hsa-miR-30a-3p
- hsa-miR-199a-3p
- hsa-miR-200a-3p
- hsa-miR-133b
- hsa-miR-184
- hsa-miR-185-5p
- hsa-miR-1-3p
- hsa-miR-339-3p
- hsa-miR-429
- hsa-miR-133a-3p
- hsa-miR-34a-5p
- hsa-miR-9-5p
